MP:0008943 increased sensitivity to induced cell death
Mus musculus, Enrichr library MGI Mammalian Phenotype 2017

Set type: genes associated with a phenotype

Genes (33):
Adar Atf6 Atf6b Brca2 Casp3 Cdkn1a Cops6 Cth Eif2ak2 Fanca Fancd2 Fen1 Hspa1a Hspa1b Ivns1abp Pink1 Polb Prkdc Prkn Rad9b Raf1 Rasa1 Sgo1 Sirt7 Stc2
Tnfrsf1a Tpt1 Traf1 Traf2 Trp73 Ung Vasn Xiap
